# oxidoreductase activity, acting on single donors with incorporation of molecular oxygen, incorporation of two atoms of oxygen (GO:0016702)

Organism: Drosophila melanogaster
Source: FlyEnrichr library GO Molecular Function 2018
Set type: genes annotated to a Gene Ontology molecular function

Genes (9):
CG10814, CG14630, CG30022, CG5321, hgo, Hpd, ninaB, Tmlh, v
